type 2 immune response
Rattus norvegicus, Gene Ontology annotations

An immune response which is associated with resistance to extracellular organisms such as helminths and pathological conditions such as allergy, which is orchestrated by the production of particular cytokines, most notably IL-4, IL-5, IL-10, and IL-13, by any of a variety of cell types including T-helper 2 cells, eosinophils, basophils, mast cells, and nuocytes, resulting in enhanced production of certain antibody isotypes and other effects.

Identifier: GO:0042092
Parent terms: is a immune response
Child terms with annotated genes: T-helper 2 cell differentiation (7)
Aspect: biological process
Evidence codes: IBA biological aspect of ancestor; ISO sequence orthology

Genes annotated directly (6):
- Bcl6 (BCL6, transcription repressor): acts upstream of or within, ISO | involved in, IBA
- Fcer1a (Fc epsilon receptor Ia): involved in, ISO
- Ifitm2 (interferon induced transmembrane protein 2): acts upstream of or within, ISO
- Muc19 (mucin 19, oligomeric): acts upstream of or within, ISO
- Stard7 (StAR-related lipid transfer domain containing 7): acts upstream of or within, ISO
- Traf3ip2 (Traf3 interacting protein 2): involved in, ISO

Further genes annotated to more specific terms (7):
Myb, Batf, Men1, Bcl3, Il4, Gata3, Kmt2a
